GlyGen Glycosylated Proteins
Organism: Homo sapiens
Source: Harmonizome
Proteins glycosylated by saccharide ligands from glycosylation site citations

## G49197XP
Genes: ICAM3

## G73408MO
Genes: CELA3B

## G07097VH
Genes: CDH5

## G75594YZ
Genes: ACE2, NAGA

## G30633FJ
Genes: PSAP

## G37310RN
Genes: ORM2

## G77964WB
Genes: PLAT

## G97876DH
Genes: ACE2, ITIH4

## G52080WL
Genes: CEL

## G76355TG
Genes: IGHA1

## G47058MH
Genes: SELL, THPO

## G78374AB
Genes: SELL

## G49446SO
Genes: EPO

## G79896BV
Genes: PTGDS

## G74264KM
Genes: LTF

## G04791QM
Genes: ACE2, AFP

## G32673DL
Genes: TFPI

## G04744XB
Genes: PSAP

## G78726CB
Genes: UMOD

## G88067KZ
Genes: ORM2

## G27122CE
Genes: VTN

## G88027AL
Genes: EPO, PLAT

## G32948PW
Genes: GYPA, GYPB, GYPC

## G21153FA
Genes: MUC5B, MUC7

## G62831KM
Genes: IGHG1, IGHG2, IGHG3, IGHG4

## G54018RP
Genes: UMOD

## G36598FV
Genes: APOB

## G55982TK
Genes: KLK3

## G65225MN
Genes: NRCAM

## G73455AR
Genes: SIGLEC5, SIGLEC7

